Term: Ellis-Van Creveld syndrome
Species: Homo sapiens
Database: DISEASES (Jensen lab), knowledge channel; confidence from 1 to 5
Description: A syndrome characterized by short limbs, short ribs, postaxial polydactyly, dysplastic nails and teeth, and in many patients congenital cardiac defects that has material basis in homozygous or compound heterozygous mutation in either the EVC or EVC2 gene on chromosome 4p16.2.
Identifier: DOID:12714
Synonyms: Chondroectodermal Dysplasia; chondroectodermal dysplasias; Ellis-Van Creveld dysplasia; EVC; mesoectodermal dysplasia; mesoectodermal dysplasias
Parent terms: is a autosomal recessive disease; is a ectodermal dysplasia; is a osteochondrodysplasia

Genes annotated directly (2):
- EVC2 (EvC ciliary complex subunit 2): confidence 5, MedlinePlus
- EVC (EvC ciliary complex subunit 1): confidence 5, MedlinePlus
